Fatty Acid Beta Oxidation Meta WP209
Caenorhabditis elegans, WormEnrichr library WikiPathways 2018

Set type: genes taking part in a curated pathway

Genes (22):
- atgl-1 (PNPLA domain-containing protein;Patatin-like phospholipase domain-containing protein atgl-1)
- acs-4 (long-chain-fatty-acid--CoA ligase)
- dif-1 (Protein dif-1)
- B0395.3 (Choline/carnitine acyltransferase domain-containing protein)
- cpt-2 (Calponin-homology (CH) domain-containing protein;Choline/carnitine acyltransferase domain-containing protein)
- dld-1 (Dihydrolipoyl dehydrogenase, mitochondrial)
- ech-6 (putative enoyl-CoA hydratase, mitochondrial)
- cpt-1 (carnitine O-palmitoyltransferase)
- hadb-1 (putative 3-ketoacyl-CoA thiolase)
- acs-13 (Long-chain-fatty-acid--CoA ligase)
- F54C8.1 (putative 3-hydroxyacyl-CoA dehydrogenase F54C8.1)
- hosl-1 (Hormone-sensitive lipase)
- ech-1.2 (Trifunctional enzyme subunit alpha, mitochondrial)
- acdh-12 (Very long-chain specific acyl-CoA dehydrogenase, mitochondrial)
- tpi-1 (Triosephosphate isomerase)
- kat-1 (Acetyl-CoA acetyltransferase homolog, mitochondrial)
- lipl-1 (Lipase lipl-1)
- gpdh-3 (putative glycerol-3-phosphate dehydrogenase, mitochondrial)
- cka-1 (Choline/ethanolamine kinase)
- acs-19 (Acetyl-coenzyme A synthetase)
- F54D5.7 (putative glutaryl-CoA dehydrogenase, mitochondrial)
- acs-17 (long-chain-fatty-acid--CoA ligase)
